microRNA set: response to monosaccharide
Species: Mus musculus
Database: miEAA, miRPathDB GO Biological process mature

microRNAs (6):
mmu-miR-151-3p, mmu-miR-1a-3p, mmu-miR-206-3p, mmu-miR-33-5p, mmu-miR-378b, mmu-miR-463-3p
